FNIP2 (Homo sapiens): relations recorded in curated interaction databases

FNIP2 interacts with BRAF (BioGRID) [PMID 27353360]; CDC37 (BioGRID) [PMID 27353360]; CDK4 (BioGRID) [PMID 27353360]; FLCN (IntAct/BioGRID) [PMID 18403135, 25126726, 27353360, 28656962, 33137092]; FNIP1 (IntAct/BioGRID) [PMID 18403135, 27353360]; GABARAP (BioGRID) [PMID 25126726]; HSD17B8 (BioGRID) [PMID 35831314]; HSP90AA1 (BioGRID) [PMID 27353360]; HSPA1A (BioGRID) [PMID 27353360]; HSPA1B (BioGRID) [PMID 27353360]; HSPA7 (BioGRID) [PMID 27353360]; KIAA1549 (BioGRID) [PMID 27353360]; LAMTOR3 (IntAct) [PMID 25561175]; LAMTOR4 (BioGRID) [PMID 33961781]; LAMTOR5 (BioGRID) [PMID 33961781]; NR3C1 (BioGRID) [PMID 27353360]; NUDT18 (BioGRID) [PMID 35831314]; PRKAA1 (IntAct) [PMID 18403135]; PRKAB1 (IntAct) [PMID 18403135]; PRKAG1 (IntAct) [PMID 18403135]; PRKN (BioGRID) [PMID 35256949]; PTGES3 (BioGRID) [PMID 27353360]; RAB7A (BioGRID) [PMID 34432599]; STIP1 (BioGRID) [PMID 27353360]; VIRMA (BioGRID) [PMID 29507755].
FNIP2 interacts with VTA1 (BioGRID) [PMID 33961781].
FNIP2 is in a complex with FLCN (IntAct/CORUM) [PMID 14681455, 18403135, 24095279, 31672913, 34597140].